Organism: Homo sapiens
Source: DisGeNET, all sources
Class: Finding

Score 0.1 to 0.3 (8):
- CDKN1A (cyclin dependent kinase inhibitor 1A)
- CDKN1B (cyclin dependent kinase inhibitor 1B)
- CDKN2B (cyclin dependent kinase inhibitor 2B)
- CDKN2C (cyclin dependent kinase inhibitor 2C)
- NR3C1 (nuclear receptor subfamily 3 group C member 1)
- MEN1 (menin 1)
- PRKAR1A (protein kinase cAMP-dependent type I regulatory subunit alpha)
- TP53 (tumor protein p53)

Disease: Increased urinary cortisol level
UMLS: C4023068
